ClinVar Gene-Phenotype Associations
Organism: Homo sapiens
Source: Harmonizome
SNP-phenotype associations curated by ClinVar users from various sources

CEP57 (Mosaic variegated aneuploidy syndrome 2)
WDR36 (Glaucoma 1, open angle, G)
RAB3GAP2 (Martsolf syndrome)
ASS1 (Citrullinemia type I)
ECM1 (Lipid proteinosis)
PHGDH (Phosphoglycerate dehydrogenase deficiency; A serine deficiency that has_material_basis_in deficiency of phosphoglycerate dehydrogenase which results in a disruption of L-serine biosynthesis. (Human Disease Ontology, DOID_0050722))
WAS (Wiskott-Aldrich syndrome; OMIM mapping confirmed by DO. [SN]. (Human Disease Ontology, DOID_9169))
STAT3 (Hyperimmunoglobulin E syndrome; OMIM mapping confirmed by DO. [SN]. (Human Disease Ontology, DOID_3261))
GATA2 (Dendritic cell, monocyte, B lymphocyte, and natural killer lymphocyte deficiency)
MMADHC (Methylmalonic acidemia with homocystinuria cblD)
AMPD3 (Erythrocyte amp deaminase deficiency)
ESRRB (Deafness, autosomal recessive 35)
CYC1 (MITOCHONDRIAL COMPLEX III DEFICIENCY, NUCLEAR TYPE 6)
FHL1 (X-linked dominant scapuloperoneal myopathy)
FSHB (Follicle-stimulating hormone deficiency, isolated)
AIFM1 (Deafness, X-linked 5)
GLE1 (Lethal arthrogryposis with anterior horn cell disease)
MSX1 (Partial congenital absence of teeth)
EDN1 (Auriculocondylar syndrome 3)
MLH1 (Lynch syndrome:Turcot syndrome)
B4GALT7 (Ehlers-Danlos syndrome progeroid type; An Ehlers-Danlos syndrome that is characterized by aged appearance, developmental delay, short stature, craniofacial disproportion, generalized osteopenia, defective wound healing, hypermobile joints, hypotonic muscles, and loose but elastic skin and has_material_basis_in compound heterozygous mutation in the B3GALT6 gene. (Human Disease Ontology, DOID_0050802))
ROR2 (Robinow syndrome, autosomal recessive, with brachy-syn-polydactyly)
ALAS2 (Protoporphyria, erythropoietic, X-linked)
SLC24A4 (AMELOGENESIS IMPERFECTA, HYPOMATURATION TYPE, IIA5)
EGR2 (Charcot-Marie-Tooth disease, type ID)
CYP21A2 (21-hydroxylase deficiency)
SCN8A (Cognitive impairment with or without cerebellar ataxia)
ODAD3 (Ciliary dyskinesia, primary, 30)
TBC1D24 (Myoclonic epilepsy, familial infantile)
SMPD1 (Niemann-Pick disease, type B; OMIM mapping confirmed by DO. [SN]. (Human Disease Ontology, DOID_14504))
